# HEMIHYPERPLASIA, ISOLATED

Organism: Homo sapiens
Source: DisGeNET, all sources
Class: Disease or Syndrome

Score 0.3 or more (4):
- KCNQ1OT1 (KCNQ1 opposite strand/antisense transcript 1)
- CDKN1C (cyclin dependent kinase inhibitor 1C)
- H19 (H19 imprinted maternally expressed transcript)
- IGF2 (insulin like growth factor 2)

Score below 0.1, mostly text-mined (27):
PIK3CA, VEGFA, AFP, ANGPT2, ATF4, CASP2, CPA1, CSNK2B, CTNNB1, DPYSL2, EREG, FOXF1, HIF1A, IDUA, NFATC3, PITX2, POMC, ROBO1, ROS1, SHBG, TLR4, CARTPT, CD274, COL18A1, MIR146A,
MIR452, LOC102723971

UMLS: C1856184
